hsa-miR-4467
Homo sapiens, Harmonizome dataset TargetScan Predicted Nonconserved microRNA Targets

Link: http://www.targetscan.org/cgi-bin/targetscan/vert_70/targetscan.cgi?mirg=hsa-miR-4467
Set type: microRNA
Association: target gene-microRNA associations predicted using nonconserved miRNA seed sequences
Measurement: association by computational motif search

Genes (124):
- ARHGAP44 (Rho GTPase activating protein 44)
- B3GALNT2 (beta-1,3-N-acetylgalactosaminyltransferase 2)
- CTDSP1 (CTD small phosphatase 1)
- CAP1 (cyclase associated actin cytoskeleton regulatory protein 1)
- TMC4 (transmembrane channel like 4)
- CENPH (centromere protein H)
- MRPL43 (mitochondrial ribosomal protein L43)
- ESPN (espin)
- RTN4R (reticulon 4 receptor)
- FSD1 (fibronectin type III and SPRY domain containing 1)
- TNS4 (tensin 4)
- TMEM217 (transmembrane protein 217)
- MEIS3 (Meis homeobox 3)
- PPP2R2D (protein phosphatase 2 regulatory subunit Bdelta)
- C3orf80 (chromosome 3 open reading frame 80)
- ARL2BP (ARF like GTPase 2 binding protein)
- PPP2R5C (protein phosphatase 2 regulatory subunit B'gamma)
- DPYSL5 (dihydropyrimidinase like 5)
- EIF3B (eukaryotic translation initiation factor 3 subunit B)
- CD7 (CD7 molecule)
- ADGRG1 (adhesion G protein-coupled receptor G1)
- MAFK (MAF bZIP transcription factor K)
- CERS1 (ceramide synthase 1)
- ADAMTS10 (ADAM metallopeptidase with thrombospondin type 1 motif 10)
- GTSE1 (G2 and S-phase expressed 1)
- CFAP74 (cilia and flagella associated protein 74)
- RTL8B (retrotransposon Gag like 8B)
- TXNRD2 (thioredoxin reductase 2)
- FOXL2 (forkhead box L2)
- DLGAP1 (DLG associated protein 1)
- LDOC1 (LDOC1 regulator of NFKB signaling)
- SPSB4 (splA/ryanodine receptor domain and SOCS box containing 4)
- MFSD12 (major facilitator superfamily domain containing 12)
- RTL8C (retrotransposon Gag like 8C)
- CAMK2N2 (calcium/calmodulin dependent protein kinase II inhibitor 2)
- MMP17 (matrix metallopeptidase 17)
- ASPNAT (aspartate N-acetyltransferase)
- HUS1 (HUS1 checkpoint clamp component)
- LENG8 (leukocyte receptor cluster member 8)
- PIM3 (Pim-3 proto-oncogene, serine/threonine kinase)
- LCN10 (lipocalin 10)
- SLC43A2 (solute carrier family 43 member 2)
- PKD1 (polycystin 1, transient receptor potential channel interacting)
- ZFP41 (ZFP41 zinc finger protein)
- MAEA (macrophage erythroblast attacher, E3 ubiquitin ligase)
- PROSER2 (proline and serine rich 2)
- ABCC1 (ATP binding cassette subfamily C member 1 (ABCC1 blood group))
- CXCL12 (C-X-C motif chemokine ligand 12)
- TMEM184B (transmembrane protein 184B)
- BCL11B (BCL11 transcription factor B)
- MIDEAS (mitotic deacetylase associated SANT domain protein)
- BBS5 (Bardet-Biedl syndrome 5)
- DELE1 (DAP3 binding cell death enhancer 1)
- NDOR1 (NADPH dependent diflavin oxidoreductase 1)
- SLC2A4RG (SLC2A4 regulator)
- FRAT1 (FRAT regulator of Wnt signaling pathway 1)
- NTNG2 (netrin G2)
- GOSR1 (golgi SNAP receptor complex member 1)
- RNF222 (ring finger protein 222)
- LINC01465 (long independently transcribed non-coding RNA 1465)
- CSF1R (colony stimulating factor 1 receptor)
- SIX2 (SIX homeobox 2)
- CLPTM1 (CLPTM1 regulator of GABA type A receptor forward trafficking)
- HCN4 (hyperpolarization activated cyclic nucleotide gated potassium channel 4)
- SLC6A9 (solute carrier family 6 member 9)
- TVP23C (trans-golgi network vesicle protein 23 homolog C)
- PTPRZ1 (protein tyrosine phosphatase receptor type Z1)
- ELP4 (elongator acetyltransferase complex subunit 4)
- MAP1LC3B (microtubule associated protein 1 light chain 3 beta)
- APOL1 (apolipoprotein L1)
- ACSM5 (acyl-CoA synthetase medium chain family member 5)
- PPP1R14A (protein phosphatase 1 regulatory inhibitor subunit 14A)
- STK36 (serine/threonine kinase 36)
- ELOC (elongin C)
- TSPYL1 (TSPY like 1)
- RAB6B (RAB6B, member RAS oncogene family)
- ADARB1 (adenosine deaminase RNA specific B1)
- CORO7-PAM16 (CORO7-PAM16 readthrough)
- GOLGA6L1 (golgin A6 family like 1)
- ZBTB39 (zinc finger and BTB domain containing 39)
- SH3BP4 (SH3 domain binding protein 4)
- MCM4 (minichromosome maintenance complex component 4)
- RPAP2 (RNA polymerase II associated protein 2)
- ARRB1 (arrestin beta 1)
- PAM16 (presequence translocase associated motor 16)
- DCUN1D2 (defective in cullin neddylation 1 domain containing 2)
- AHNAK (AHNAK nucleoprotein)
- IL17D (interleukin 17D)
- CTXN2 (cortexin 2)
- PRR15L (proline rich 15 like)
- ATRAID (all-trans retinoic acid induced differentiation factor)
- F8A1 (coagulation factor VIII associated 1)
- SPRN (shadow of prion protein)
- GOLGA6L6 (golgin A6 family like 6 (gene/pseudogene))
- FAM107A (family with sequence similarity 107 member A)
- ELSPBP1 (epididymal sperm binding protein 1)
- HES5 (hes family bHLH transcription factor 5)
- HUWE1 (HECT, UBA and WWE domain containing E3 ubiquitin protein ligase 1)
- AIG1 (androgen induced 1)
- PARS2 (prolyl-tRNA synthetase 2, mitochondrial)
- RDM1 (RAD52 motif containing 1)
- SERPINB5 (serpin family B member 5)
- NCOR2 (nuclear receptor corepressor 2)
- RET (ret proto-oncogene)
- WWC2 (WW and C2 domain containing 2)
- EHD1 (EH domain containing 1)
- CHCHD4 (coiled-coil-helix-coiled-coil-helix domain containing 4)
- SLC29A4 (solute carrier family 29 member 4)
- GPCPD1 (glycerophosphocholine phosphodiesterase 1)
- TEX2 (testis expressed 2)
- ATXN1L (ataxin 1 like)
- FAM111A (FAM111 trypsin like peptidase A)
- TPST1 (tyrosylprotein sulfotransferase 1)
- TNRC6A (trinucleotide repeat containing adaptor 6A)
- SACK1H (scaffolding CK1 anchoring protein H)
- CFAP20 (cilia and flagella associated protein 20)
- TRAF2 (TNF receptor associated factor 2)
- LMTK3 (lemur tail kinase 3)
- PRTG (protogenin)
- GASK1A (golgi associated kinase 1A)
- FOXG1 (forkhead box G1)
- URB2 (URB2 ribosome biogenesis homolog)
- LASP1 (LIM and SH3 protein 1)
- ZC3H4 (zinc finger CCCH-type containing 4)
